cellular response to histamine
Mus musculus, Gene Ontology annotations

Any process that results in a change in state or activity of a cell (in terms of movement, secretion, enzyme production, gene expression, etc.) as a result of a histamine stimulus. Histamine, the biogenic amine 2-(1H-imidazol-4-yl)ethanamine, is involved in local immune responses as well as regulating physiological function in the gut and acting as a neurotransmitter.

Identifier: GO:0071420
Synonyms: cellular response to histamine stimulus
Parent terms: is a response to histamine; is a cellular response to nitrogen compound
Aspect: biological process
Evidence codes: IDA direct assay; IEA electronic annotation; ISO sequence orthology; ISS sequence or structural similarity

Genes annotated directly (7):
- Gabrg2 (gamma-aminobutyric acid type A receptor, subunit gamma 2): involved in, IDA PMID:18281286
- Diaph1 (diaphanous related formin 1): involved in, IEA; ISO
- Gabrb3 (GABRB3, gamma-aminobutyric acid type A receptor subunit beta 3): involved in, ISS; IEA; ISO
- Gabra1 (gamma-aminobutyric acid type A receptor subunit alpha 1): involved in, ISO
- Gabrb1 (gamma-aminobutyric acid type A receptor subunit beta 1): involved in, ISS; ISO; IEA
- Hrh1 (histamine receptor H1): acts upstream of or within, ISO PMID:10998353 | involved in, ISS; IEA; ISO
- Gabrb2 (gamma-aminobutyric acid type A receptor subunit beta 2): involved in, ISS; ISO
